Organism: Homo sapiens
Source: MSigDB 2026.2.Hs, GO biological process

Members (13):
- ALDOA (aldolase, fructose-bisphosphate A)
- BAG3 (BAG cochaperone 3)
- CAPN3 (calpain 3)
- CHRNA1 (cholinergic receptor nicotinic alpha 1 subunit)
- DMD (dystrophin)
- LARGE1 (LARGE xylosyl- and glucuronyltransferase 1)
- LARGE2 (LARGE xylosyl- and glucuronyltransferase 2)
- MSTN (myostatin)
- MTM1 (myotubularin 1)
- PFKM (phosphofructokinase, muscle)
- SGCZ (sarcoglycan zeta)
- SOD1 (superoxide dismutase 1)
- SRF (serum response factor)

Gene list: GOBP_MUSCLE_CELL_CELLULAR_HOMEOSTASIS
muscle cell cellular homeostasis
Exact source: GO:0046716
